# FOXK2 (forkhead box K2)

Organism: Homo sapiens
Source: ChEA3 tissue library, all tissues
Content: genes co-expressed with the factor in samples of this tissue

Co-expressed genes (300):
ZNF512B, C2orf80, SPINDOC, PRRC2A, CDCA4, KHSRP, MAZ, EIF4G1, ATXN2L, U2AF2, LMNB2, ZNF598, GCN1, ZEB2P1, SCRIB, HCFC1, INCENP, CLUH, LZTS2, LRRC59, RP11-397G5.2, HNRNPUL1, RP11-377D9.1, SSRP1, FBXL19,
HDGF, NACC1, NOMO1, EIF3B, PTBP1, LARP1, CARM1, SRCAP, INTS1, BAG6, VARS1, TRIM28, EEF2, MYBBP1A, ZNF740, UPF1, LONP1, PRPF8, AP3D1, SMPD4, NOP9, GTF3C1, DHX37, PRPF19, ERF,
CHERP, HUWE1, TAF4, SNRNP70, GATAD2A, ZNF777, POM121, HNRNPL, ILF3, WIZ, FKBP4, MTA1, ZC3H7B, ANKRD52, SENP3, ZDHHC14, ZNF768, KDM5C, HIRA, SF3A2, SCAF1, BLTP2, NPLOC4, E2F1, TAOK2,
IRAK1, SLC4A2, SETD1A, KIFC1, CAD, NEURL4, GS1-257G1.1, TRAF7, PCNX3, GANAB, HYOU1, AKT1, RAB35, SMG5, RPTOR, UBQLN4, TCOF1, PSMD3, STRN4, TCF3, EMD, B4GALT2, NFE2L1, SEC16A, PES1,
DUS1L, ATAD3A, SUPT6H, HDLBP, YBX1, TNPO2, TRRAP, ACIN1, AHCY, NOP14, TTLL12, CENPB, PYCR1, MOGS, SREBF2, ALYREF, NOMO2, KPNB1, FOXM1, RANGAP1, SLC39A7, PHRF1, RNF40, MYBL2, P4HB,
ZNF282, PYCR2, NOC2L, AKT1S1, TCF20, ATXN7L3, PRRC2B, ZNF205, CDC42BPB, HS6ST1, PRR12, DVL1, RAVER1, CNOT3, INPPL1, APH1A, ACTN4, TSSK5P, DDX54, DVL3, SBF1, RAI1, NSD2, PABPC4, SLC7A1,
PIEZO1, PPP6R1, SYMPK, SLC1A5, CIZ1, SMARCD2, KMT2B, SEPTIN9, CSNK1E, POLR1A, PRKCSH, MDC1, RCC2, RAD23B, ABL1, SNRNP200, RPL23AP42, GIPC1, RCC1, WDR5, CHD4, PPP1R14B, REPIN1, KLC2, LRP5,
FUS, NOMO3, EFTUD2, NCOR2, POLE, GPRC5C, CCDC85C, NUP210, TOMM40, CERS2, MBD3, CCAR2, DAG1, FAM168B, ZNF664, ARHGAP35, UBE2S, NELFB, SZRD1, NUP153, TRAP1, ABCC2, KLF16, HMGXB3, CAPN15,
RPL28, CDK16, IPO4, TMEM63B, TAP2, FBRSL1, CEP170B, SACK1H, CLPTM1L, ATN1, MCM3AP, NUMA1, UBE2M, UBTF, H2AX, EIF4H, MLEC, ENTR1, DOT1L, SMARCA4, PIK3R2, DAZAP1, MEN1, ZDHHC5, REXO1,
NDUFB4P12, CNOT1, MED15, ARFGAP1, PIP5K1A, DIDO1, RCC1L, IPO7, PLCG1, GNB1, DHX38, SRRM2, SRRT, RBM15B, TBCD, MAFG, UBA1, JAG2, LSM14B, UBE3C, KIF1C, SHB, STIP1, FASN, IRF2BP1,
LRRC45, PPP5C, PGAM5, RNF187, CIC, ASXL1, PPRC1, PKM, UBR4, ZBTB12, BRD2, POLR2A, UBFD1, MPRIP, SUPT5H, NCAPD2, PTPA, CTB-50L17.10, PPM1G, PCBP2, RAC3, BFAR, MTOR, PCYT2, DDB1,
TBC1D9B, XPO5, NUP188, RP11-958N24.1, TNRC18, SAPCD2, NT5DC2, CALR, AARS1, HNRNPAB, FOXP4, RECQL, SEC61A1, FBXL6, EP400, CDK2, EIF3C, CPSF1, URB1, ZMYND19, ZNF865, SLC2A4RG, ICMT, LMNB1, SLC25A10
